microRNA set: cellular response to iron(III) ion (GO:0071283)
Species: Mus musculus
Database: miEAA, GO Annotations indirect mature

microRNAs (9):
mmu-miR-122-5p, mmu-miR-1904, mmu-miR-466b-5p, mmu-miR-466c-5p, mmu-miR-466o-5p, mmu-miR-511-3p, mmu-miR-544-3p, mmu-miR-568, mmu-miR-876-5p
